# KP4

Organism: Homo sapiens
Source: Harmonizome dataset CCLE Cell Line Gene Expression Profiles
Set type: cell line
Association: gene-cell line associations by differential expression of gene across cell lines
Measurement: gene expression by microarray

A immortal human cell line cell that has the characteristics: Pancreatic ductal cell carcinoma. Mother cell line of KP4-1, -2, and -3. (Cell Line Ontology, CLO_0050109)

High expression (197):
KLRC4, NFYB, TAF2, IGSF10, FMNL2, LOC440704, MYPN, C12orf57, KRR1, HOXA2, EBAG9, KLRC3, KTN1, ZNF300P1, CRACDL, ALDH8A1, NUDCD2, ADGRL3, IRF2BPL, AMN1, AAGAB, RMC1, UNC50, ZNF674, PCDH7,
MTFMT, SKAP2, HGF, C6orf52, COA5, DLC1, PHB2, BNC2, LRRTM4, DPYD, BRINP3, CHST7, RGS17, SLC25A35, ETFBKMT, LIPT1, CETN3, ARIH1, DELE1, KRTAP4-5, HOXC9, DNAJA2, MRPL22, WDSUB1, WASHC5,
NUDCD1, HSPA4, NFIA, KIF23, LOC100505592, MNT, VTA1, THSD7A, EPOP, DSTNP2, GTF2H5, HOXB2, APOO, ISYNA1, SPATA4, C5orf24, BAG3, NR5A2, LOC286178, RASL10A, HOXB5, HOXB4, SEMA3D, ZNF562, DDX46,
TAF9B, SLC4A7, MGC24103, COPS7A, ASB5, CCNB1, PPWD1, AADAC, ULK2, GNAT2, GLI1, LAG3, CROCCP3, M6PR, CLPX, GABPA, NR2F1, SKIDA1, LOC285889, CNEP1R1, LCA5, CHD9, HOXB3, LINC02860, TFPI,
QSER1, ZC3H11D, CCNB2, YARS2, NRARP, FAM66C, PDGFC, BMP5, GEMIN5, AKAP3, RPL31, LTN1, PLB1, HUWE1, PYGM, KCND1, BBS10, ACOT7, MITD1, RNF135, DHX29, INTS2, OAZ2, ANKHD1, DIRAS3,
PCLO, HCN1, BORCS5, MIR4500HG, SLC35F2, CSNK1G3, LOC100506314, EOMES, RABEPK, RBM18, COLEC10, BTBD8, LOC401052, KCNG3, PADI2, CSNK1G1, RAMP3, MALSU1, ADORA2A-AS1, ELK1, JMJD1C, VEGFC, PITPNC1, IPO7, CEP70,
DSCC1, NR2F6, DST, RPL4, HSPA9, UTP18, ADIPOR2, HOXC10, KBTBD2, ADGRG6, TRIM23, KRABD4, TRAV13-1, RBM3, ARB2A, MRPL51, SPOCK3, WNT3, FERRY3, ZNF207, SFTA1P, ADM5, SEMA3E, SEMA4C, CDK12,
RHNO1, NOL11, MLF2, RAD52, GABRD, UPF3B, TGFBR2, RMP64, TAOK1, CWC27, TYW2, NAP1L1, ITFG2, SEMA3C, EIF5B, PEX5, SGK1, GSPT2, ELFN1, ECD, DIMT1, AGBL2

Low expression (135):
CRYAA CLEC3B STOML1 PAK6-AS1 RRBP1 AMDHD2 TULP2 MSANTD1 SLC15A1 MGME1 RANGRF PHF21B PPY2P CACNG1 BCAS1 NPW GAB2 CAPNS2 SMAD4 NUDT9P1 SMARCA4 GPAA1 GPR34 HDDC3 SNX20
ZFPM1 SLC6A7 MEX3C RGS8 PTH LOC284798 ZNF430 ANKS6 SNX5 SHARPIN LOC100505710 FLT1 PDYN PPIEL BRDT ATP4A LOC284933 NMUR2 IGHV3-23 FMN1 ZNF295-AS1 RERG OR1F2P LOC283914 BPIFA2
RAP1GDS1 CD34 KRT36 TEX22 TRAM1 MYOCD WDR24 DAAM2 LYZL6 TGFBR1 KRT5 ZFP30 PGAP6 GLOD5 HSPB2 GPHB5 HEPH LOC100128993 UBL4A AGAP11 LIM2 IFNA1 PMM2 MTDH ART1
KCNA10 GYS1 DNAJB13 FAM187B C11orf21 FBXL6 VTCN1 MGC27382 YIPF2 CST13P ZIC1 ABCC2 MCEE ZNF251 TRANK1 MESD PLA2G5 CCDC78 SLC52A2 HABP2 LOC100131496 IFT46 DACT2 LOC100505635 TRIM17
PDXDC1 JAKMIP1 DGAT1 OVGP1 GAST LALBA PPP2R2B SPACA1 PLCB2 VPS28 FER1L5 STAP2 CSF3R GLIS1 ADAMTSL2 ATRIP ARL6IP5 FCHSD1 RNF19A EIF2AK3 GAB3 ZNF133 ACOT8 PLEKHF2 LHX3
PET117 GARIN4 CRYBA1 PPP1R12C REM1 MUC17 ADGRE1 CHRNA3 NOTCH4 KCNQ1DN
